Gene set: TG(22:2(13Z,16Z)/22:5(4Z,7Z,10Z,13Z,16Z)/18:3(9Z,12Z,15Z))
Species: Homo sapiens
Database: Harmonizome dataset HMDB Metabolites of Enzymes
Link: http://www.hmdb.ca/metabolites/HMDB54564
Set type: metabolite
Association: protein-metabolite associations by manual literature curation
Measurement: association by literature curation

Genes (34):
PNPLA3, MOGAT2, APOA5, CD36, LIPA, MGLL, CEL, CES1, P4HB, LIPE, LIPC, APOA4, APOE, PNLIP, MTTP, CPT1B, APOA1, LIPG, CETP, PNLIPRP2, DGAT2, APOB, SLC27A1, LPL, APOC3,
PNLIPRP1, CPT2, DGAT1, LIPF, MOGAT1, MOGAT3, PNPLA4, PLB1, CPT1A
